Organism: Rattus norvegicus
Source: MSigDB C2, Enrichment Map gene sets
Note: members projected from human orthologs

Genes (11):
Lama3, Lamb2, Itga6, Lamb3, Lamc1, Lama1, Lamc2, Lama2, Lamb1, Lama5, Itgb4

Pathway: PID_INTEGRIN4_PATHWAY
